GDP-fucose import into Golgi lumen
Sus scrofa, Gene Ontology annotations

The directed movement of GDP-fucose into the Golgi lumen. GDP-fucose is a substance composed of fucose in glycosidic linkage with guanosine diphosphate.

Identifier: GO:0036085
Synonyms: GDP-fucose import into Golgi; GDP-fucose transport across Golgi membrane; GDP-fucose transport into Golgi lumen
Parent terms: is a GDP-fucose transmembrane transport; is a cytosol to Golgi apparatus transport
Aspect: biological process
Evidence codes: IEA electronic annotation

Genes annotated directly (1):
- SLC35C1 (solute carrier family 35 member C1): involved in, IEA
